Organism: Bos taurus
Source: Gene Ontology annotations
Aspect: molecular function
Evidence codes: IBA biological aspect of ancestor; IEA electronic annotation

Genes annotated directly (2):
- MCAT (malonyl-CoA-acyl carrier protein transacylase): enables, IEA; IBA
- FASN (fatty acid synthase): enables, IEA

GO term: [acyl-carrier-protein] S-malonyltransferase activity
Catalysis of the reaction: malonyl-CoA + [acyl-carrier protein] = CoA + malonyl-[acyl-carrier protein].
Identifier: GO:0004314
Synonyms: [acyl-carrier protein] S-malonyltransferase activity; ACP S-malonyltransferase activity
Parent terms: is a S-malonyltransferase activity
